Organism: Homo sapiens
Source: Harmonizome dataset PFOCR Pathway Figure Associations 2023
Set type: pathway

Genes (16):
CTSB, MYD88, ATM, CTSL, ACE, IL18, CASP3, PTPRO, LGALS3, DCN, NLRC4, CSF2RB, FGF2, GSN, STAT3, ATP1A2

Set: PMC2894843__F3
Ingenuity Pathway Assist (IPA) analysis of significant genes involved in cell death (Pathway Figure Optical Character Recognition, )
Study: PMC2894843
Link: https://pfocr.wikipathways.org/figures/PMC2894843__F3.html
